# PITX1 (paired like homeodomain 1)

Organism: Homo sapiens
Source: ChEA3 tissue library, colon
Content: genes co-expressed with the factor in samples of this tissue

Co-expressed genes (300):
OR7E47P, NSG1, PLAT, WFDC1, LYPD1, ADAMTS19, ITGA8, STMN1P2, FOXF1, HIGD1AP11, AC004129.7, LOC102723475, PAMR1, SYPL2, WNT5B, LRRC15, LCE2A, NETO1, PCSK6, ECM1, RP11-736N17.9, CD248, TCF21, HBBP1, CPZ,
F3, LCE2B, OLFML1, PCDH18, MXRA8, LCE4A, PSG5, TBX2, GBX2, ADAMTS5, P3H2, COLEC10, PRRX2, GLT8D2, TSPAN4, TMEM119, FAM20C, SLC14A1, LCE2C, FZD2, CD44, MRC2, PDCL2P2, ECEL1P2, PTGER1,
CAVIN3, COL1A2, KRTAP17-1, FOXL1, BDKRB1, KCNH1, MGARP, VAT1L, LGALS1, RP11-100G15.7, LBH, COL1A1, CHAC1, LOXL2, INMT, COL12A1, EFEMP2, KISS1, FIBIN, RTL3, PLPP4, BPGM, HSPA2, POLR2L, MSC,
RECK, ACKR3, RIPOR3, CTC-260E6.2, CLEC11A, TP53I11, AHRR, CYGB, LYPD6B, IGFBP7, COL6A1, LPAR3, IGDCC4, SCUBE1, FSTL1, NTF3, SCN3A, ARMC9, NRSN2, GPR176, LHFPL6, IKBIP, C11orf24, GPSM1, CERCAM,
RP11-298A10.2, PODN, GFRA1, IGFBP6, LOXL1, NCKAP5, AC006960.5, COL11A1, NBPF3, SELENOM, TRPA1, TPBG, C5orf15, RP11-2G1.3, RDH10, PDCD1LG2, HS3ST5, C1QTNF2, ANAPC13, B3GNT9, PPME1, REEP2, THY1, CTD-2228K2.1, SAMD14,
IFI27L2, SCARF2, MED10, PSMB5, TOR1A, TBL2, VASN, SPON2, ESPNL, EMC7, MARCHF4, MOXD1, PLAU, FKBP7, TMEM158, GPC1, KRTAP1-5, IL15RA, IER3IP1, POLE4, CTD-2224J9.4, HS3ST3A1, CTA-253N17.1, TPRA1, MANBAL,
TWSG1, FOXF2, SYDE1, MFGE8, KRTAP2-1, MESD, NKX2-3, CCDC107, TMTC1, SCAMP3, TMED9, NALF1, SPARC, HSD17B10, CHRM2, RRAS, ANAPC11, RAB7B, HOXA11, MRGPRF, ANTXR1, KB-1027C11.4, ANGPT1, LRPAP1, FKBP10,
LRRC47, PLOD3, TMEM126A, MRPL32, KRT34, NUDT8, MYOZ1, ARSI, RNF121, CARHSP1, IMP3, EVA1B, UCN2, THAP7, ATP6V1F, RNF181, DPP3, CNFN, SLC66A3, NHERF2, WNT5A, TMEM130, ANKRD39, RPL36AL, RP11-111K18.1,
PCOLCE, EVA1A, GINM1, HMGN1P18, ZBTB49, PPIB, DYNLT2B, SPATC1L, OCIAD2, PRAF2, PGM5P4, BOLA2B, SIX1, CUTA, NCBP2AS2, MYL12B, MMP2, LRRC17, CMKLR1, NDUFC1, COL4A6, COX8A, AC007387.2, COPZ2, TMEM35B,
MED31, ZNF469, DKK3, SLC38A12, PSMG2, ING2, NICOL1, SERPINB8, ITGB5, CD320, NOG, C1orf198, RPS15AP6, DHRS7, LSM2, UQCR10, HSPBP1, GLRX3, HGF, TFAP2A, TRAM1, PDCL, C19orf25, SDF2L1, FBXO21,
CNRIP1, MAIP1, DENND2A, C1QTNF5, PDCD2L, COL5A1, ALG1, SVEP1, SMIM3, AC108463.2, CIB1, LPAR1, SLC39A13, TPM2, SYNGR1, XYLT2, TMA16, NME4, NDUFB4P1, GPX8, PRR16, SMUG1, TPM3P1, RP11-989E6.13, XXBAC-BPG181M17.5,
AC096664.1, ZSWIM4, TCEAL9, GAPDHP2, EFNA4, ADAMTS1, ELOB, SPSB1, SRPRA, IL31RA, ACOX3, RPS15, DLL4, RPL23AP84, STC2, GPC4, TZMP1, HGH1, HIC1, WFS1, SERPINH1, SNAP23P1, CKLF, RABAC1, SALL1
